# negative regulation of reciprocal meiotic recombination

Organism: Arabidopsis thaliana
Source: Gene Ontology annotations
Aspect: biological process
Evidence codes: IBA biological aspect of ancestor; IGI genetic interaction; IMP mutant phenotype

Any process that decreases the frequency, rate or extent of recombination during meiosis. Reciprocal meiotic recombination is the cell cycle process in which double strand breaks are formed and repaired through a double Holliday junction intermediate.

Genes annotated directly (4):
- MSH2 (MUTS homolog 2): acts upstream of or within, IMP PMID:16311517
- AT1G04650 (holliday junction resolvase): acts upstream of or within, IGI with HEI10 PMID:29608566; IGI with ATSPO11-1 PMID:29608566 | involved in, IBA
- FANCM (DEAD/DEAH box RNA helicase family protein): acts upstream of or within, IMP PMID:22723424; IGI with AT3G27120 PMID:26161528
- AT3G27120 (P-loop containing nucleoside triphosphate hydrolases superfamily protein): acts upstream of or within, IGI with FANCM PMID:26161528; IMP PMID:26161528

Identifier: GO:0045128
Synonyms: down regulation of meiotic recombination; down-regulation of meiotic recombination; downregulation of meiotic recombination; suppression of meiotic recombination
Parent terms: is a regulation of reciprocal meiotic recombination; is a negative regulation of meiotic nuclear division; is a negative regulation of DNA recombination
Regulates: negatively regulates reciprocal meiotic recombination
